Gene set: nedd8
Organism: Homo sapiens
Source: Harmonizome dataset GeneRIF Biological Term Annotations
Set type: biological term
Association: gene-biological term associations from literature-supported statements describing functions of genes
Measurement: association by literature curation
neural precursor cell expressed, developmentally down-regulated 8.  (NCBI Entrez Gene Database, 4738)

Genes (39):
AIPL1, APP, ATXN3, BTRC, CAND1, CBL, CDC6, COPS5, COPS9, CUL1, DCUN1D1, E2F1, FBXO11, HIF1A, ISG15, KAT5, MDM2, NAE1, NEDD8, NFKB1, NPLOC4, NUB1, RBX1, RPL11, SENP8,
SKP1, SKP2, SUMO1, TGFBR2, TP53, TP73, TSPYL2, UBA1, UBA3, UBC, UBE2M, UFD1, USP21, VCP
